NSC328111
Homo sapiens, Probes & Drugs

Targets (7):
- ALDH1A1 (aldehyde dehydrogenase 1 family member A1): biochemical pActivity 4.4
- KMT2A (lysine methyltransferase 2A): biochemical pActivity 4.5
- LMNA (lamin A/C): biochemical pActivity 5.5
- MAPT (microtubule associated protein tau): biochemical pActivity 4.35
- MEN1 (menin 1): biochemical pActivity 4.45
- POLB (DNA polymerase beta): biochemical pActivity 4.4
- TGR: biochemical pActivity 4.35
